PD230260
Homo sapiens, Probes & Drugs

Targets (6):
- FFP: biochemical pActivity 4.1
- TGR: biochemical pActivity 4.3
- MAPT (microtubule associated protein tau): biochemical pActivity 5.05
- PKM (pyruvate kinase M1/2): biochemical pActivity 4.5
- PHKA2 (phosphorylase kinase regulatory subunit alpha 2): biochemical pActivity 5.3
- GAA (alpha glucosidase): biochemical pActivity 5.25
